Organism: Homo sapiens
Source: Human Phenotype Ontology gene annotations

Genes with this phenotype in their diseases (4):
- FGFR1 (fibroblast growth factor receptor 1): osteoglophonic dysplasia (OMIM:166250)
- MYF5 (myogenic factor 5): ophthalmoplegia, external, with rib and vertebral anomalies (OMIM:618155, 1/5)
- MET (MET proto-oncogene, receptor tyrosine kinase): osteofibrous dysplasia (OMIM:607278)
- CCDC134 (coiled-coil domain containing 134): osteogenesis imperfecta, type XXII (OMIM:619795, 2/3)

Further genes annotated to more specific terms (7):
- CBFB (core-binding factor subunit beta)
- EFNB1 (ephrin B1)
- NF1 (neurofibromin 1)
- SLC6A1 (solute carrier family 6 member 1)
- SLC6A11 (solute carrier family 6 member 11)
- WNT7A (Wnt family member 7A)
- ZMPSTE24 (zinc metallopeptidase STE24)

Phenotype: Pseudoarthrosis
A pathologic entity characterized by a developmental defect in a long bone leading to bending and pathologic fracture, with inability to form a normal bony callus with subsequent fibrous nonunion, leading to the pseudarthrosis (or "false joint").
Identifier: HP:0005864
Synonyms: Pseudoarthroses
Parent terms: is a Abnormal long bone morphology
Child terms with annotated genes: Congenital pseudoarthrosis of the clavicle (6); Tibial pseudarthrosis (1)
